microRNA set: Olfr1512
Species: Mus musculus
Database: miEAA, miRTarBase mature

microRNAs (6):
mmu-miR-669c-3p, mmu-miR-466q, mmu-miR-3572-3p, mmu-miR-467f, mmu-miR-466f-3p, mmu-miR-7013-3p
